GO term: regulation of programmed necrotic cell death
Species: Rattus norvegicus
Database: Gene Ontology annotations
Description: Any process that modulates the frequency, rate or extent of programmed necrotic cell death.
Identifier: GO:0062098
Parent terms: is a regulation of programmed cell death
Regulates: regulates programmed necrotic cell death
Child terms with annotated genes: regulation of necroptotic process (36); negative regulation of programmed necrotic cell death (28); positive regulation of programmed necrotic cell death (13)
Aspect: biological process
Evidence codes: ISO sequence orthology; ISS sequence or structural similarity

Genes annotated directly (1):
- Asah1 (N-acylsphingosine amidohydrolase 1): involved in, ISS; ISO

Further genes annotated to more specific terms (42):
Bok, Nupr1, Arhgef2, Spata2, Mir103a1, Nol3, Tspo, Gzmb, Mir214, Mir103a2, Ripk1, Peli1, Tp53, Casp2, Map3k7, Cav1, Adprs, Rbck1, Slc25a4, Casp8, Atg7, Mutyh, Tmem215, Cflar, Mir107,
Parp1, Mir101a, Fadd, Casp6, Cyld, Mir22, Mir221, LOC102553861, Ripk3, Ybx3, Zbp1, Birc3, Rnf31, Mir101-2, Birc2, Aifm1, H19
